Organism: Homo sapiens
Source: Harmonizome dataset GO Molecular Function Annotations 2015
Set type: molecular function

Genes (21):
- MYH10 (myosin heavy chain 10)
- MYH13 (myosin heavy chain 13)
- MYH14 (myosin heavy chain 14)
- MYH2 (myosin heavy chain 2)
- MYH3 (myosin heavy chain 3)
- MYH4 (myosin heavy chain 4)
- MYH6 (myosin heavy chain 6)
- MYH7 (myosin heavy chain 7)
- MYH8 (myosin heavy chain 8)
- MYH9 (myosin heavy chain 9)
- MYO10 (myosin X)
- MYO1B (myosin IB)
- MYO1D (myosin ID)
- MYO1E (myosin IE)
- MYO3A (myosin IIIA)
- MYO3B (myosin IIIB)
- MYO5A (myosin VA)
- MYO5B (myosin VB)
- MYO6 (myosin VI)
- MYO7A (myosin VIIA)
- MYO9B (myosin IXB)

Gene set: microfilament motor activity
Catalysis of movement along a microfilament, coupled to the hydrolysis of a nucleoside triphosphate (usually ATP). (Gene Ontology, GO_0000146)
Link: http://amigo.geneontology.org/amigo/term/GO:0000146
